Set: regulation of non-canonical Wnt signaling pathway (GO:2000050)
Species: Danio rerio
Database: FishEnrichr library GO Biological Process GeneRIF Predicted zscore
Set type: genes predicted for the term from their co-expression with genes already linked to it

Genes (109):
- actl6a (actin like 6A)
- ajuba (ajuba LIM protein)
- akap12b (A-kinase anchoring protein 12b)
- alcamb (activated leukocyte cell adhesion molecule b)
- amotl2a (angiomotin like 2a)
- apela (apelin receptor early endogenous ligand)
- arf1 (ARF GTPase 1)
- asb11 (ankyrin repeat and SOCS box containing 11)
- bmp2b (bone morphogenetic protein 2b)
- boc (BOC cell adhesion associated, oncogene regulated)
- cad (carbamoyl-phosphate synthetase 2, aspartate transcarbamylase, and dihydroorotase)
- carm1 (coactivator associated arginine methyltransferase 1)
- ccnd1 (cyclin D1)
- cdkn1ca (cyclin dependent kinase inhibitor 1Ca)
- cdx4 (caudal type homeobox 4)
- cers2b (ceramide synthase 2b)
- chd7 (chromodomain helicase DNA binding protein 7)
- col18a1a (collagen type XVIII alpha 1 chain a)
- ctcf (CCCTC-binding factor (zinc finger protein))
- cyp26a1 (cytochrome P450 family 26 subfamily A member 1)
- ddx27 (DEAD-box helicase 27)
- ddx39ab (DExD-box helicase 39Ab)
- dkc1 (dyskerin pseudouridine synthase 1)
- dld (deltaD)
- dvl2 (dishevelled segment polarity protein 2)
- efnb2b (ephrin B2b)
- elavl1a (ELAV like RNA binding protein 1a)
- ephb4a (eph receptor B4a)
- ephb4b (eph receptor B4b)
- esco2 (establishment of sister chromatid cohesion N-acetyltransferase 2)
- etv4 (ETS variant transcription factor 4)
- etv5b (ETS variant transcription factor 5b)
- ewsr1a (EWS RNA binding protein 1a)
- ezh2 (enhancer of zeste 2 polycomb repressive complex 2 subunit)
- fbl (fibrillarin rRNA 2'-O-methyltransferase)
- fgf3 (fibroblast growth factor 3)
- fgfr1a (fibroblast growth factor receptor 1a)
- foxi1 (forkhead box i1)
- frem1b (Fras1 related extracellular matrix 1b)
- fzd7a (frizzled class receptor 7a)
- gar1 (GAR1 ribonucleoprotein)
- gbx1 (gastrulation brain homeobox 1)
- gli2a (GLI family zinc finger 2a)
- gli2b (GLI family zinc finger 2b)
- gpc4 (glypican 4)
- greb1 (growth regulating estrogen receptor binding 1)
- gspt1l (G1 to S phase transition 1, like)
- hcfc1a (host cell factor C1a)
- hdac1 (histone deacetylase 1)
- her1 (hairy-related 1)
- her7 (hairy and enhancer of split related-7)
- her8a (hairy-related 8a)
- hes3 (hes family bHLH transcription factor 3)
- hes6 (hes family bHLH transcription factor 6)
- id1 (inhibitor of DNA binding 1, HLH protein)
- igf2bp1 (insulin like growth factor 2 mRNA binding protein 1)
- ism1 (isthmin 1)
- lama1 (laminin subunit alpha 1)
- lamb1a (laminin subunit beta 1a)
- metap2b (methionyl aminopeptidase 2b)
- mych (myelocytomatosis oncogene homolog)
- ncaph (non-SMC condensin I complex, subunit H)
- nipblb (NIPBL cohesin loading factor b)
- nog1 (noggin 1)
- notch3 (notch receptor 3)
- nucleolin (nucleolin multifunctional protein)
- panx1a (pannexin 1a)
- pard6gb (par-6 family cell polarity regulator gamma b)
- pcdh18b (protocadherin 18b)
- pcna (proliferating cell nuclear antigen)
- pes1 (pescadillo ribosomal biogenesis factor 1)
- pip5k1aa (phosphatidylinositol-4-phosphate 5-kinase, type I, alpha, a)
- plod1a (procollagen-lysine, 2-oxoglutarate 5-dioxygenase 1a)
- plrg1 (pleiotropic regulator 1)
- pou5f3 (POU domain, class 5, transcription factor 3)
- prim1 (DNA primase subunit 1)
- prpf8 (pre-mRNA processing factor 8)
- rac1a (Rac family small GTPase 1a)
- rad21a (RAD21 cohesin complex component a)
- rarab (retinoic acid receptor, alpha b)
- ror2 (receptor tyrosine kinase-like orphan receptor 2)
- ryk (receptor like tyrosine kinase)
- sae1 (SUMO1 activating enzyme subunit 1)
- selenoh (selenoprotein H)
- sfrp1a (secreted frizzled-related protein 1a)
- slc16a1b (solute carrier family 16 member 1b)
- slc43a1a (solute carrier family 43 member 1a)
- smarca4a (SWI/SNF related BAF chromatin remodeling complex subunit ATPase 4a)
- smo (smoothened, frizzled class receptor)
- snai1a (snail family zinc finger 1a)
- snu13b (SNU13 homolog, small nuclear ribonucleoprotein b (U4/U6.U5))
- sox11a (SRY-box transcription factor 11a)
- sox11b (SRY-box transcription factor 11b)
- sox19a (SRY-box transcription factor 19a)
- sp5l (Sp5 transcription factor-like)
- ssrp1a (structure specific recognition protein 1a)
- stm (starmaker)
- tbx16 (T-box transcription factor 16)
- tbxta (T-box transcription factor Ta)
- tdgf1 (teratocarcinoma-derived growth factor 1)
- tp53 (tumor protein p53)
- ttk (ttk protein kinase)
- vangl2 (VANGL planar cell polarity protein 2)
- vox (ventral homeobox)
- vrtn (vertebrae development associated)
- wls (Wnt ligand secretion mediator)
- wnt5b (wingless-type MMTV integration site family, member 5b)
- yap1 (Yes1 associated transcriptional regulator)
- ybx1 (Y box binding protein 1)
